# Mitochondrially encoded RNAs

Organism: Homo sapiens
Source: HGNC gene groups

Mitochondrially encoded transfer RNAs (MT-T) (22):
- MT-TN (mitochondrially encoded tRNA asparagine)
- MT-TH (mitochondrially encoded tRNA histidine)
- MT-TR (mitochondrially encoded tRNA arginine)
- MT-TL1 (mitochondrially encoded tRNA leucine 1 (UUA/G))
- MT-TW (mitochondrially encoded tRNA tryptophan)
- MT-TT (mitochondrially encoded tRNA threonine)
- MT-TV (mitochondrially encoded tRNA valine)
- MT-TS2 (mitochondrially encoded tRNA serine 2 (AGU/C))
- MT-TE (mitochondrially encoded tRNA glutamic acid)
- MT-TL2 (mitochondrially encoded tRNA leucine 2 (CUN))
- MT-TS1 (mitochondrially encoded tRNA serine 1 (UCN))
- MT-TQ (mitochondrially encoded tRNA glutamine)
- MT-TP (mitochondrially encoded tRNA proline)
- MT-TY (mitochondrially encoded tRNA tyrosine)
- MT-TK (mitochondrially encoded tRNA lysine)
- MT-TI (mitochondrially encoded tRNA isoleucine)
- MT-TM (mitochondrially encoded tRNA methionine)
- MT-TC (mitochondrially encoded tRNA cysteine)
- MT-TF (mitochondrially encoded tRNA phenylalanine)
- MT-TG (mitochondrially encoded tRNA glycine)
- MT-TA (mitochondrially encoded tRNA alanine)
- MT-TD (mitochondrially encoded tRNA aspartic acid)

Mitochondrially encoded ribosomal RNAs (MT-RNR) (2):
MT-RNR1, MT-RNR2

Mitochondrially encoded long non-coding RNAs (1):
MT-LIPCAR

Identifier: HGNC group 1975
Parent terms: subgroup of Mitochondrial genome (MT-)
Child terms with annotated genes: Mitochondrially encoded transfer RNAs (MT-T) (22); Mitochondrially encoded ribosomal RNAs (MT-RNR) (2); Mitochondrially encoded long non-coding RNAs (1)
